Organism: Drosophila melanogaster
Source: FlyBase phenotype annotations (phenotypic class, or the anatomical structure affected)

Genes whose perturbation gives this phenotype (1):
- vnd (ventral nervous system defective): vnd<6> (embryonic stage 11) PMID:17038517

Phenotype: Tv4 neuroblast
Neuroblast 4 of the ventral tritocerebrum. It displays serial homology to NB1-2, NB6-1 and NB7-1 (Urbach et al., 2016). It delaminates in early embryonic stage 11 (Urbach et al., 2016).
Identifier: FBbt:00005981
Parent terms: is a ventral tritocerebral neuroblast
